# Nuclear factor of activated t-cells transcription factors (NFAT)

Organism: Drosophila melanogaster
Source: FlyBase gene groups

Members (1):
- NFAT (NFAT nuclear factor)

Identifier: FBgg0000761
Parent terms: subgroup of Rel homology domain transcription factors (RHD)
